Egr2 (early growth response 2) (part 2 of 4)
Mus musculus, UniBind robust binding sites

Method: ChIP-seq peaks with a well-placed motif match, within 1000 bases of a transcription start site; from most of the collection's experiments

Genes with a site, most supported first, continued:
0610039K10Rik, Snx21, Zswim1, Ctsa, Neurl2, Sulf2, A530013C23Rik, Pard6b, Ankrd60, Rab22a, Ppp4r1l-ps, Rgs19, Zc2hc1a, Mrps28, Snx16, Ythdf3, ENSMUSG00000082766, Sec62, ENSMUSG00000097786, Pik3ca, Actl6a, Larp1b, Jade1, ENSMUSG00000103843, Noct,
4930577N17Rik, Dhx36, Tiparp, 4931440P22Rik, Lekr1, Trim59, Kpna4, Serpini1, Pdcd10, Golim4, Lrba, Naxe, ENSMUSG00000093390, Syt11, Ash1l, Dap3, Rusc1, Fdps, ENSMUSG00000105204, Mir92b, Zbtb7b, Shc1, Il6ra, Gm42809, Atp8b2,
Gm53012, Ints3, Chtop, Pogz, Pip5k1a, Gabpb2, Gm16740, Cdc42se1, Mllt11, Mcl1, Rprd2, Prpf3, Gm26594, Ciart, Plekho1, Otud7b, Polr3gl, Ankrd35, Rnf115, Polr3c, Prkab2, Notch2, Slc22a15, Trim33, Cttnbp2nl,
Inka2, Dram2, Cept1, Gstm5, 4933431E20Rik, Taf13, Gpsm2, Agl, F3, Gm43823, Snora24, ENSMUSG00000104960, Fam241a, Ostc, Papss1, Nfkb1, H2az1, ENSMUSG00000105676, Lamtor3, Gm43689, Dapp1, Rap1gds1, Spata1, Gng5, ENSMUSG00000105698,
Srsf11, Ubxn2b, Ints8, Gem, Pdp1, 1700123M08Rik, Osgin2, Pnisr, Mms22l, Bach2, Pnrc1, Rars2, Orc3, C9orf72, ENSMUSG00000084828, Ndufb6, Smu1, Nfx1, Ube2r2, Fam219a, Dnai1, Dnajb5, Atosb, Grhpr, Fbxo10,
Dcaf10, Zfp189, Mrpl50, Rnf20, Ptbp3, ENSMUSG00000046145, Acer2, Klhl9, Gm26566, Pgm1, Sgip1, Oma1, Pars2, ENSMUSG00000028612, Tut4, Txndc12, Btf3l4, Nrdc, Cdkn2c, Faah, ENSMUSG00000028698, Gpbp1l1, Nasp, Tesk2, Dynlt4,
Btbd19, Plk3, Ipo13, Kdm4a, Hyi, Ybx1, Hivep3, Hpcal4, Fhl3, Mtf1, Adprs, Zmym1, Tmem35b, Ak2, Ythdf2, Trnau1ap, Rpa2, Fgr, Ahdc1, Wdtc1, Gpn2, Pigv, Arid1a, Sh3bgrl3, Tmem50a,
ENSMUSG00000081136, Rcan3, Lypla2, ENSMUSG00000059291, Id3, Hnrnpr, Ece1, Mul1, Iffo2, Rcc2, Atp13a2, Crocc, Spen, Casp9, Dhrs3, Park7, Zbtb48, Hes2, Slc35e2, Aurkaip1, Acap3, Pusl1, Sdf4, B3galt6, Gm37090,
Cldn12, Dbf4, Slc25a40, Abcb1b, Gm5106, Rsbn1l, A630072M18Rik, ENSMUSG00000105987, Hycc1, Prkag2, 2900005J15Rik, Dpysl5, Agbl5, Gm9924, Nrbp1, Gm9970, Tmem129, Tacc3, Sh3bp2, Mrfap1, Rab28, Gm42555, Qdpr, Lap3, Med28,
Atp10d, Nipal1, Tec, Rasl11b, Chic2, Exoc1, Ppat, Paics, Cenpc1, Uba6, Ankrd17, Gm9958, G3bp2, Sdad1, Nup54, 2010109A12Rik, Ccni, Hnrnpd, 5430416N02Rik, ENSMUSG00000098711, ENSMUSG00000098793, Gm42690, ENSMUSG00000088742, Lrrc8b, Tgfbr3,
Mtf2, Ankle2, ENSMUSG00000104970, Gm42596, Ddx51, Noc4l, Coro1c, Gltp, Gm57857, ENSMUSG00000086368, ENSMUSG00000081282, Suds3, ENSMUSG00000086047, Taok3, Slc8b1, Ddx54, Rita1, Trafd1, Gm42020, Acad12, Acad10, Brap, Vps29, Rad9b, Kdm2b,
Denr, Ogfod2, ENSMUSG00000085433, Gtf2h3, Eif2b1, Ncor2, Ubc, Gm10382, Bri3bp, Ran, Psph, Cct6a, Asl, Crcp, Kctd7, Rcc1l, B230377A18Rik, ENSMUSG00000072573, Abhd11, Bcl7b, Baz1b, Pom121, Rhbdd2, Tmem120a, Ssc4d,
Dtx2, Orai2, Mospd3, Ppp1r35, Zcwpw1, Ap4m1, Mcm7, Dnaaf5, ENSMUSG00000086873, Snx8, Foxk1, Radil, Tnrc18, Zfp316, BC030343, Kdelr2, Gm20635, Rac1, Eif2ak1, Lmtk2, Pdap1, Bud31, Slc46a3, ENSMUSG00000106899, Hmgb1,
N4bp2l2, ENSMUSG00000097321, Lsm8, ENSMUSG00000106874, Wasl, Rbm28, Ahcyl2, 1700012C14Rik, Cep41, Slc35b4, Wdr91, Cnot4, Ubn2, Fmc1, Klrg2, Hipk2, Mkrn1, Gm10244, Dennd11, Ephb6, Tpk1, Zfp786, Cycs, 5430402O13Rik, Gm24355,
Abcg2, Serbp1, Krcc1, Mir8112, Capg, Aup1, Htra2, Mogs, Ino80b, Rtkn, Tet3, B230319C09Rik, Tex261, Alms1, Dusp11, 4930553P18Rik, Timcc, 1600020E01Rik, Arhgap25, Gm44198, Aplf, E230015B07Rik, Hmces, Gm26636, Ruvbl1,
Sec61a1, Gm44430, Tpra1, Slc6a6, Nr2c2, Ppp4r2, Tada3, Arpc4, Atp2b2, Atg7, Rpl32, Snora7a, Rad52, ENSMUSG00000097831, Kdm5a, Slc2a3, Gm5112, Necap1, Eno2, P3h3, Lag3, Chd4, Tnfrsf1a, Cd9, ENSMUSG00000101162,
9330179D12Rik, 2310001H17Rik, Gm47861, Atf7ip, Gm44140, H2aj, C2cd5, Sinhcaf, Gm15494, Fiz1, Zfp865, Zfp787, Gm45841, Zfp444, Zfp324, Mzf1, Inafm1, Mir3100, Fbxo46, Qpctl, Snrpd2, Ppp1r13l, Zfp296, Kcnn4, Cadm4,
Gm53033, Dmac2, Tmem91, Rab4b, Itpkc, Sertad3, Map3k10, Zfp974, Dyrk1b, Timm50, Gm44710, Hnrnpl, Gm44702, Map4k1, Fam98c, ENSMUSG00000099098, Ggn, Yif1b, Spint2, Zfp146, Gm5113, Hcst, Igflr1, Usf2, ENSMUSG00000097750,
Fxyd5, Scn1b, Gramd1a, Gpi1, Gpatch1, Rhpn2, Dpy19l3, Gm30684, Etfb, Etfbl, Nr1h2, Atf5, ENSMUSG00000074141, Nup62, Akt1s1, Mir707, Pih1d1, Aldh16a1, Slc6a21, Trpm4, Lin7b, Bax, Dhdh, Nucb1, Bcat2,
Ca11, ENSMUSG00000003271, ENSMUSG00000109602, Tmem86a, Gm45474, E2f8, Gm2788, Prmt3, Mphosph10, Mcee, Chsy1, Pgpep1l, Slco3a1, Kif7, Ngrn, Prc1, Furin, Wdr73, Nmb, Efl1, Saxo2, Abhd17c, ENSMUSG00000097016, Ctsc, Rab38,
Fzd4, Pcf11, Rab30, ENSMUSG00000074024, Aqp11, Pak1, Wnt11, Mogat2, Gdpd5, Arrb1, Pold3, Lipt2, Fam168a, Relt, Rhog, Rrp8, Ilk, Sbf2, Rras2, Vps35l, Thumpd1, Lyrm1, Dcun1d3, Gga2, Katnip,
Gtf3c1, Spns1, Sh2b1, Bola2, Slx1b, Coro1a, Kctd13, Cd2bp2, Zfp764l1, Rnf40, Cfap119, Bcl7c, Mir762, Zfp696, Nsmce4a, Pstk, Acadsb, Ikzf5, Fam53b, Abraxas2, Ptpre, Echs1, Paox, Bet1l, Gm45785,
Rassf7, Taldo1, Gatd1, Rplp2, Pnpla2, Tnfrsf23, Nadsyn1, Stxbp2, Ctxn1, Rab20, ENSMUSG00000096957, Naxd, Arhgef7, ENSMUSG00000081951, Cul4a, Pcid2, Rasa3, Polb, Plat, Plekha2, ENSMUSG00000110148, Plpp5, Pomk, Thap1, Zfp703,
Rab11fip1, Eif4ebp1, Gtf2e2, ENSMUSG00000049476, Leprotl1, Tnks, ENSMUSG00000054247, Prag1, Lrp2bp, Ankrd37, Snx25, Gm15634, Zfp963, Gmip, Homer3, Isyna1, Ssbp4, Jund, Map1s, Ankle1, Abhd8, Ano8, Tmem221, Unc13a, Zfp882,
Tpm4, Klf2, Smim7, Rasd2, Lsm6, ENSMUSG00000094594, Dnajb1, Gm26887, Gm26532, Mir3074-2, Adcy7, Cyld, Mt1, Psme3ip1, Rspry1, Ciapin1, Coq9, Polr2c, Nae1, Ca7, Ciao2b, B3gnt9, Tradd, Fbxl8, Hsf4,
Tmem208, Fbxl9, Fhod1, Hsd11b2, Tsnaxip1, Ranbp10, Esrp2, 1810019D21Rik, Smpd3, Cog8, Nip7, Ist1, Cog4, Sf3b3, Pdpr, Glg1, Rfwd3, Tmem170, Mon1b, 1700030J22Rik, Mphosph6, ENSMUSG00000074065, Cotl1, 6430548M08Rik, 1700016A09Rik,
Map1lc3b, Cyba, Vps9d1, Zfp276, Fam89a, Disc1, Tarbp1, Irf2bp2, Cep295, Pde4a, Kri1, Carm1, Smarca4, Ecsit, Acp5, Herpud2, Gm29642, Aplp2, Tirap, Hyls1, Pate2, Stt3a, Gm26787, Zfp202, Gm48127,
Gm48129, H2ax, ENSMUSG00000105072, Gm48853, Tmem25, Gm48702, Pih1d2, Nkapd1, Ddx10, Idh3a, Ireb2, Etfa, Scamp2, Ulk3, Clk3, Pkm, Myo9a, Senp8, Glce, Mir5133, Pias1, Tipin, ENSMUSG00000095738, Spg21, Usp3,
Aph1c, Gm17098, Ice2, Mir3109, Ccpg1, Pierce2, Tmod3, Bckdhb, Gm36278, Dop1a, Rwdd2a, Pgm3, Cyb5r4, Cep162, Zfp949, Rnf7, ENSMUSG00000101615, Pxylp1, Spsb4, Pik3cb, Ppp2r3a, Trf, Nphp3, Gm33054, Wdr82,
Alas1, Gm33564, Mapkapk3, ENSMUSG00000102324, Rbm6, Traip, Inka1, Qrich1, Plxnb1, Cdc25a, Als2cl, Tmie, Ccrl2, Pdcd6ip, Glb1, Tmppe, Cmc1, Gm17399, Gm33460, Plcd1, Csrnp1, ENSMUSG00000111639, Entpd3, 5830454E08Rik, Ulk4,
ENSMUSG00000110863, Trak1, Fyco1, Usp27x, Gm14379, Tfe3, Pqbp1, Timm17b, Fundc1, Jade3, Usp11, Syn1, Elk1, Steep1, Zbtb33, Thoc2, Ocrl, Zdhhc9, Elf4, ENSMUSG00000086173, Naa10, Ikbkg, G6pdx, Tab3, Gk,
Pdk3, Arhgef9, Msn, Yipf6, Rtl5, Phka1, Cldn34c1, Slc25a53, Tbc1d8b, Psmd10, Atg4a, Tmem164, Gnl3l, Phf8, Kdm5c, Tspyl2, Rps6ka3, Map7d2, Phka2, Rbbp7, Lypla1, Gm37988, Tcea1, Rgs20, Rb1cc1,
ENSMUSG00000090031, Snhg6, Tcf24, ENSMUSG00000104025, Cspp1, Arfgef1, Tram1, Msc, ENSMUSG00000054493, Stau2, Ly96, Kcnq5, Smap1, Sdhaf4, ENSMUSG00000102495, Phf3, Prim2, 1700001G17Rik, Bag2, Zfp451, Dst, ENSMUSG00000101223, Fam168b, Hs6st1, Lman2l,
Cnnm3, Ankrd39, Cox5b, Zap70, Tsga10, Gm26805, Lipt1, Mrpl30, Mitd1, Eif5b, Txndc9, Rev1, Aff3, Rpl31, Cnot11, ENSMUSG00000097083, Map4k4, Slc67a2, Mrps9, Nck2, Uxs1, Tpp2, Wdr75, Tmeff2, Stat4,
Mfsd6, Inpp1, Ormdl1, Pms1, Gm28778, Gtf3c3, Ankrd44, Sf3b1, Mob4, Plcl1, Maip1, Tyw5, Sgo2a, Bzw1, Ndufb3, Hycc2, Cflar, Als2, Fzd7, Eef1b2, Ndufs1, ENSMUSG00000098850, Klf7, Creb1, Fzd5,
Idh1, Kansl1l, Ikzf2, Bard1, ENSMUSG00000094655, ENSMUSG00000093956, ENSMUSG00000093843, Ctdsp1, Rnf25, Stk36, Cnppd1, Retreg2, Zfand2b, Abcb6, Ankzf1, Atg9a, Dnpep, Stk11ip, Ap1s3, Serpine2, Cul3, Agfg1, ENSMUSG00000093782, Sp140, Mir8096,
Cab39, Itm2c, Nucleolin, ENSMUSG00000073627, Pde6d, Chrng, Dgkd, Usp40, Cops8, Erfe, Ilkap, Cops9, Gpc1, Dusp28, Rnpepl1, 5033417F24Rik, Capn10, Hdlbp, Septin2, Sept2, Farp2, Dtymk, Ing5, Fam174a, Phlpp1,
Gm20753, Vps4b, Dsel, Tsn, Clasp1, Epb41l5, Tmem177, Tmem37, Slc35f5, Tmem163, Ccnt2, 2900009J06Rik, Ubxn4, Mcm6, Mapkapk2, Dyrk3, Rassf5, Rab7b, Rab29, Nucks1, Klhdc8a, Rbbp5, 6030442K20Rik, Pik3c2b, Ppp1r15b,
Gm26616, Gm38140, Adipor1, Klhl12, Gm37935, Rabif, Kdm5b, Ube2t, Ipo9, Nav1, Kif21b, Gm15850, Camsap2, Zfp281, Platr23, Nek7, ENSMUSG00000103152, 2310009B15Rik, Zbtb41, Cdc73, Glrx2, Rgs2, ENSMUSG00000077516, Swt1, Trmt1l,
Rnf2, Edem3, 2810414N06Rik, Dhx9, Gm9530, Ier5, Fam20b, Cop1, Mrps14, Cacybp, 4933417C20Rik, Zbtb37, Gas5, Gm26224, Fasl, Suco, Prrc2c, Gorab, Scyl3, Mettl18, Firrm, Slc19a2, Sft2d2, Gm16565, Cd247,
ENSMUSG00000103400, Pogk, Gm37982, Aldh9a1, ENSMUSG00000095752, Hsd17b7, 3110045C21Rik, Atf6, Fcer1g, Ppox, Usp21, Dedd, Usf1, F11r, Dcaf8, Pigm, Igsf9, ENSMUSG00000104351, Fh1, Sdccag8, Cep170, Akt3, Adss2, Desi2, Hnrnpu,
Smyd3, Ahctf1, ENSMUSG00000073486, Coq8a, Psen2, Gm31728, Itpkb, ENSMUSG00000055676, Stum, Acbd3, Gm38293, Tmem63a, Ephx1, Lbr, Degs1, Capn2, Taf1a, Kctd3, Cenpf, Smyd2, Angel2, Batf3, D730003I15Rik, Pacc1, Lpgat1,
Nek2, Gm38037, Slc30a1, Traf5, Gm26879, Utp25, A330023F24Rik, Gm16897, Cd46, Zbtb2, Fbxo5, Ulbp1, Ginm1, Ppil4, Zc3h12d, Tab2, Gm30906, Ust, Stxbp5, ENSMUSG00000112146, Epm2a, B230208H11Rik, Stx11, Ltv1, Phactr2,
Adat2, Pex3, Heca, Reps1, Tnfaip3, Slc35d3, Mtfr2, Myb, Hbs1l, Sgk1, Raet1e, H60b, Gm23130, L3mbtl3, Echdc1, ENSMUSG00000110830, Rnf146, Gm30698, Trmt11, Hint3, Ncoa7, Rwdd1, Tspyl1, Marcks, Fyn,
Rev3l, Traf3ip2os1, Rpf2, Gtf3c6, ENSMUSG00000065870, Snord3a, Fig4, Ak9, Smpd2, Ppil6, Cep57l1, Foxo3, Afg1l, Ostm1, Sec63, ENSMUSG00000111293, Bend3, Crybg1, ENSMUSG00000075162, Atg5, Prdm1, Prep, ENSMUSG00000112766, Gopc, Gm47580,
Nus1, Mcm9, Man1a, Gm16998, Serinc1, Pkib, Gcc2, Lims1, Septin10, Sowahc, Dnajb12, Ddit4, Slc29a3, Gm48074, Sar1a, ENSMUSG00000112581, Fam241b, Supv3l1, 4930507D05Rik, Vps26a, Ddx21, Gm47257, Stox1, Ccar1, Slc25a16,
Herc4, ENSMUSG00000045391, Sirt1, Reep3, Jmjd1c, Cabcoco1, Ube2d1, Ipmk, Specc1l, Adora2a, Ggt5, ENSMUSG00000055872, Mif, Zfp280b, Prmt2, LOC139637955, Pcnt, Slc19a1, Adarb1, Slx9, Itgb2, Sumo3, Gm49325, Ube2g2, Gatd3a,
Pdxk, ENSMUSG00000055704, Hacl2, 2610008E11Rik, Plpp2, Mier2, C2cd4c, Madcam1, Bsg, Gm25794, Palm, Gm48495, Plppr3, Med16, ENSMUSG00000095023, Kiss1r, R3hdm4, Cnn2, Abca7, Gpx4, Cirbp, Fam174c, Pwwp3a, Dazap1, Rps15,
Mex3d, Mbd3, Uqcr11, ENSMUSG00000089228, Atp8b3, Rexo1, Adat3, Scamp4, Mknk2, Mob3a, Izumo4, Ap3d1, Dot1l, Timm13, Lmnb2, ENSMUSG00000083808, Gng7, Sgta, Thop1, Map2k2, Eef2, Dapk3, ENSMUSG00000053603, Atcay, Celf5,
Gna15, Gna11, Tle6, BC025920, Zfp873, Tdg, Txnrd1, Gm38560, Chst11, Slc41a2, Aldh1l2, Washc4, 1500009L16Rik, Ascl4, Fbxo7, ENSMUSG00000097692, 1810014B01Rik, Washc3, Gnptab, Utp20, Scyl2, 1500026H17Rik, Actr6, Bltp3b, Nedd1,
Snrpf, 4933408J17Rik, Metap2, Tmcc3, Gm33543, Eea1, Dusp6, Ccdc59, Mettl25, Ppp1r12a, Csrp2, Zdhhc17, Osbpl8, Bbs10, Krr1, Atxn7l3b, ENSMUSG00000097185, Tbc1d15, Rab21, ENSMUSG00000112301, Tmem19, Kcnmb4, Kcnmb4os2, Cnot2, Gm31593,
Rab3ip, ENSMUSG00000112627, Frs2, Cpsf6, Cpm, Slc35e3, Nup107, Saxo6, Dyrk2, Cand1, Helb, Irak3, Tmbim4, Rassf3, Gm35696, Xpot, Kics2, Rxylt1, Mirlet7i, ENSMUSG00000112237, Mon2, Mettl1, Eef1akmt3, Dtx3, F420014N23Rik,
Kif5a, R3hdm2, Lrp1, ENSMUSG00000087163, Ptges3, Baz2a, Gls2, Spryd4, Pan2, Cnpy2, Cs, Coq10a, Rnf41, Smarcc2, Mir8105, Pa2g4, Erbb3, Dgka, Pym1, Tmem198b, Ormdl2, Sarnp, Pisd-ps1, Drg1, Rnf185,
8430429K09Rik, Selenom, Morc2a, Tug1, 4921536K21Rik, Dusp18, Slc35e4, Mtfp1, Sec14l2, Mtmr3, Ascc2, Nefh, Ap1b1, Rasl10a, Znrf3, Polm, Pold2, Nudcd3, A730071L15Rik, Ddx56, Ppia, ENSMUSG00000086839, Purb, Snora9, Snhg15,
Hus1, Zpbp, Ikzf1, ENSMUSG00000085652, Fignl1, Sec61g, Plek, Etaa1, ENSMUSG00000086468, Slc1a4, Lgalsl, Gm12037, Peli1, Commd1, Commd1b, Cct4, Fam161a, Xpo1, Usp34, Sanbr, Papolg, ENSMUSG00000084769, Fancl, Vrk2, ENSMUSG00000068314,
Pnpt1, Cfap36, Rtn4, Sptbn1, Gm8098, Acyp2, Bod1, Sh3pxd2b, Ubtd2, Stk10, Fbxw11, Npm1, Pank3, Gm12148, Slu7, Pwwp2a, Lsm11, Adam19, Ifi47, ENSMUSG00000082116, Zfp62, Mgat1, Cnot6, Mapk9, Tbc1d9b,
Gm26542, Maml1, Canx, Phykpl, Nhp2, Rmnd5b, Sec24a, Jade2, Xtbd1, Tcf7, Zcchc10, Septin8, Kif3a, A430108G06Rik, Rad50, Irf1, Carinh, Slc22a5, Fnip1, Cdc42se2, Ccdc69, Gm2a, G3bp1, Mfap3, Fam114a2,
Sap30l, 2010001A14Rik, Faxdc2, Zfp39, ENSMUSG00000086063, Rnf187, Iba57, Guk1, Snap47, Jmjd4, Cops3, Nt5m, ENSMUSG00000098502, Srebf1, Alkbh5, Llgl1, Mief2, Mir5100, Tmem11, Gm45605, Mapk7, Epn2, Ulk2, Ncor1, Lrrc75a,
Mmgt2, Elac2, Map2k4, Zkscan6, Adprm, Sco1, Usp43, ENSMUSG00000055134, Ndel1, Slc25a35, Rangrf, Pfas, Aloxe3, Alox12b, Rnf227, Chd3, Fxr2, Mpdu1, Mir1934, Cd68, Polr2a, Zbtb4, Nlgn2, Txndc17, Med31,
4930563E22Rik, Mybbp1a, Spns2, Cluh, Srr, Smg6, 1700016P03Rik, Rtn4rl1, Rpa1, Smyd4, Prpf8, Slc43a2, ENSMUSG00000109715, Pitpna, Crk, Dbil5, Gemin4, Nxn, Timm22, Abr, Blmh, Nsrp1, Mir423, Ssh2, Coro6,
Git1, Abhd15, Taok1, Flot2, Eral1, Fam222b, Spag5, Unc119, Sarm1, Poldip2, Vma12, Ccnq, Ksr1, Wsb1, Nf1, ENSMUSG00000084969, Mir193a, Crlf3, Rhot1, Rhbdl3, 5730455P16Rik, Cdk5r1, Myo1d, Cct6b, Zfp830,
Lig3, Gm11423, Rad51d, Nle1, Mmp28, Heatr6, Ddx52, Synrg, Mrm1, Ggnbp2, Ints2, Med13, Tubd1, Rps6kb1, Vmp1, Ptrh2, Mir142b, Mir142, Tspoap1, Trim25, Dgke, Mmd, Hlf, Cox11, Stxbp4,
Tob1, Luc7l3, Spata20, Mrpl27, Dlx4, Fam117a, Gm11521, Spop, Gm37179, ENSMUSG00000099107, ENSMUSG00000099133, Hoxb9, Cbx1, Cdk5rap3, D030028A08Rik, Pnpo, Scrn2, Mrpl10, Lrrc46, Npepps, Gm11592, Mrpl45, Srcin1, Epop, Cisd3,
Psmb3, Arl5c, Gm11629, Stard3, 1700003D09Rik, Mien1, Gm12352, Ikzf3, Thra, Msl1, Gm12359, Casc3, Rapgefl1, Wipf2, Cdc6, Smarce1, Krt10, Klhl11, Rab5c, Stat5a, Stat3, Coasy, Psmc3ip, Tubg2, Ezh1,
Nbr1, ENSMUSG00000065820, ENSMUSG00000064702, ENSMUSG00000065251, Arl4d, Etv4, Dusp3, Cfap97d1, Tmem101, Lsm12, G6pc3, Hrob, Tmub2, Atxn7l3, Rundc3a, Grn, Fam171a2, Eftud2, Dnaaf19, 2410004I01Rik, Dcakd, Hexim2, Fmnl1, Plekhm1, Rprml,
Arf2, Cdc27, Myl4, Itgb3, Tlk2, ENSMUSG00000099681, Cyb561, Gm9910, ENSMUSG00000075480, Strada, Ccdc47, Ftsj3, Psmc5, Tcam1, Ern1, Tex2, Polg2, Smurf2, ENSMUSG00000099125, Helz, ENSMUSG00000059706, Cep112, ENSMUSG00000045065, Fam20a, ENSMUSG00000087259,
Slc39a11, Ttyh2, Gprc5c, Rab37, Nherf1, Nat9, Slc38a12, Fdxr, Fads6, Hid1, Armc7, Nt5c, Jpt1, Gga3, Mrps7, Mif4gd, Slc25a19, Grb2, Tsen54, Recql5, Sap30bp, H3f3b, Trim65, Acox1, Ten1,
Srp68, Exoc7, Foxj1, Prpsap1, Sphk1, Sphkos, Ube2o, Jmjd6, Mettl23, Mfsd11, Srsf2, Gm11729, ENSMUSG00000054418, Tmc8, Pgs1, Cyth1, Usp36, Cbx2, Endov, A930037H05Rik, Nptx1, Gm11762, Rptor, Cep131, Tepsin,
Ndufaf8, Oxld1, Ccdc137, Hgs, Arl16, Mcrip1, Alyref, Anapc11, Pcyt2, Mafg, Myadml2, Myadml2os, Aspscr1, Rac3, Dcxr, Gps1, Rfng, Dus1l, Fasn, Slc16a3, Csnk1d, Ogfod3, Hexd, Narf, Foxk2,
Rab40b, Fn3krp, Fn3k, Tbcd, Kif3c, Dtnb, Dnmt3a, Pomc, Cenpo, Ptrhd1, Pfn4, Fam228b, Sf3b6, Mfsd2b, Ubxn2a, Ldah, ENSMUSG00000112694, Laptm4a, Matn3, Wdr35, Lpin1, E2f6, Rock2, Slc66a3, Gm49326,
Cpsf3, ENSMUSG00000062352, Gm19196, Grhl1, Rrm2, Mboat2, 2900060N12Rik, Id2, Adi1, Trappc12, Hbp1, Prkar2b, Atxn7l1, F730043M19Rik, Tspan13, Arl4a, Arl4aos, Dnajb9, Mir5627, Pnpla8, Gm47096, G2e3, Hectd1, Heatr5a, Dtd2,
Egln3, Snx6, Cfl2, ENSMUSG00000113209, Psma6, Ralgapa1, ENSMUSG00000046747, ENSMUSG00000092949, Brms1l, Mipol1, Prps1l3, Sec23a, Pnn, Fbxo33, Gm527, Prpf39, Fkbp3, Rps29, ENSMUSG00000099021, ENSMUSG00000105788, ENSMUSG00000106279, Dnaaf2, 9330151L19Rik, Gm49383, Pole2,
Gm47545, Sav1, Trim9, ENSMUSG00000112945, Tmx1, Psma3, Daam1, Pcnx4, Ppm1a, Mnat1, Gm8075, Gm48823, Wdr89, Mthfd1, Gm47525, Mir5135, Churc1, Fut8, ENSMUSG00000112150, Atp6v1d, Eif2s1, Plek2, Gm30025, Erh, Slc39a9,
Susd6, Gm47941, Med6, Pcnx1, Sipa1l1, Gm48242, Rbm25, Psen1, Riox1, Gm26571, Acot2, Dnal1, Ptgr2, Zfp410, Gm47484, Aldh6a1, Lin52, Isca2, Npc2, Fcf1, Arel1, Rps6kl1, Pgf, Nek9, Ttll5,
Erg28, Gpatch2l, Vash1, Angel1, Irf2bpl, Gstz1, Pomt2, Sptlc2, Snw1, Sel1l, Flrt2, Kcnk10, Zc3h14, Eml5, Foxn3, Gm10433, Gm48296, Calm1, Gpr68, Ccdc88c, Rin3, Golga5, Lyset, Moap1, Ddx24,
Ifi27l2a, Ppp4r4, Dicer1, Clmn, Gm47648, Glrx5, ENSMUSG00000113722, Vrk1, Bcl11b, Eml1, Slc25a29, Hsp90aa1, Wdr20, Mok, 4921507G05Rik, Zfp839, Mark3, 2810029C07Rik, Coa8, Bag5, Ppp1r13b, Mir203, Siva1, Zbtb42, ENSMUSG00000103898,
Clba1, ENSMUSG00000113830, Btbd6, Brf1, Tedc1, Zfp386, Esyt2, Cdca7l, ENSMUSG00000096107, Gm48530, Gdi2, Tasor2, Klf6, Larp4b, Zmynd11, Mtr, Heatr1, Ero1b, Gpr137b-ps, Lyst, Gng4, Tbce, Mplkip, Sugct, Rala,
ENSMUSG00000113528, Trim27, Zkscan3, Nkapl, Zkscan8, H2ac13, H2bc13, H2ac14-ps, ENSMUSG00000105238, H2bc14, H4c12, Prss16, H4c8, Gm11335, H2ac10, ENSMUSG00000105109, H4c6, H2bc8, H2ac8, ENSMUSG00000104771, H2bc4, H2ac6, ENSMUSG00000104997, H4c3, Hfe,
H2ac4, ENSMUSG00000106203, H4c2, ENSMUSG00000075029, Ripor2, Gmnn, Acot13, Tdp2, Aldh5a1, ENSMUSG00000086448, Uqcrfs1, Dusp22, Irf4, Exoc2, ENSMUSG00000056257, Gmds, ENSMUSG00000113965, Tubb2a, Tubb2b, Gm15908, Fars2, Lyrm4, Rreb1, Ssr1, Snrnp48,
Txndc5, Slc35b3, ENSMUSG00000096932, Gm47061, Tfap2a, Gcnt2, ENSMUSG00000114662, Tbc1d7, Nol7, Jarid2, Mylip, Tpmt, Kdm1b, Fam120a, Susd3, Bicd2, Fbxw17, Nxnl2, Gadd45g, Diras2, Nfil3, Simc1, Higd2a, Nop16, Cltb,
Faf2, Tspan17, Prr7, Dbn1, Pcbd2, Macroh2a1, Smad5, ENSMUSG00000098614, ENSMUSG00000098732, Hnrnpa0, Idnk, Gm48295, Gkap1, Qng1, Tut7, Fancc, ENSMUSG00000102282, Ercc6l2, Slc35d2, Habp4, Ctsl, Slc71a2, Zfp369, Ptdss1, Mterf3,
Zfp712, ENSMUSG00000114516, Zfp708, Zfp455, Zfp87, Gm26965, Zfp748, 9430065F17Rik, Zfp729b, Zfp85, Tent4a, Med10, Ice1, Mrpl36, Tert, Slc12a7, Tppp, Gm15912, Cep72, Exoc3, Sdha, Ccdc127, Zfp72, Ell2, ENSMUSG00000114125,
Gpr150, Arrdc3, ENSMUSG00000089827, Cetn3, ENSMUSG00000097793, Gm55122, Tmem161b, A230107N01Rik, Tmem167, Xrcc4, Atg10, Ssbp2, Zcchc9, Zfyve16, Serinc5, Arsb, Gm47210, Lhfpl2, F2r, Poc5, Polk, Cert1, Gm48133, Gcnt4, Hexb,
Ankra2, Utp15, Btf3, Gm9828, Fcho2, Ptcd2, Mrps27, Ocln, Marveld2, Rad17, ENSMUSG00000052293, ENSMUSG00000078941, Cdk7, Cenph, Ccnb1, Slc30a5, Pik3r1, Srek1, Trappc13, Trim23, Shld3, ENSMUSG00000042590, Dimt1, Kif2a, 3830408C21Rik,
Ercc8, Ndufaf2, Pde4d, Mir1904, Map3k1, Slc38a9, Mtrex, Dhx29, Mcidas, Mir449c, Arl15, Itga2, Pelo, Gm10734, Mrps30, ENSMUSG00000097411, Paip1, Zbtb35, Flnb, Pxk, Pdhb, Kctd6, Cep15, Gm49355, Atxn7,
Thoc7, Slc4a7, Top2b, Rpl15, Nkiras1, Ube2e1, Saysd1, Kcnk5, Dnajc9, Mrps16, Chchd1, ENSMUSG00000097577, Camk2g, Gm30108, Vcl, Ap3m1, Adk, Samd8, Anxa11, Slmap, Pde12, ENSMUSG00000096052, Mir7672, Rft1, Sfmbt1,
Stimate, Glt8d1, Spcs1, Pbrm1, Gnl3, Nisch, Bap1, Phf7, Hacl1, Btd, Gm49387, Mapk8, Bmpr1a, Gm17110, Wapl, ENSMUSG00000115007, Ccser2, Ghitm, Ptger2, Gm17173, Ero1a, Psmc6, Styx, Gm48910, Cnih1,
Gm48933, Mapk1ip1l, ENSMUSG00000114977, Fbxo34, Atg14, Naa30, Parp2, Rpph1, Rnase4, Ang, Zfp219, Gm49086, Chd8, Gm43766, Dad1, Abhd4, Oxa1l, Acin1, Slc7a8, Ppp1r3e, Pabpn1, Slc22a17, Zfhx2, Ap1g2, Pck2,
Rnf31, Psme2, Ipo4, Tm9sf1, Gm49747, Mdp1, Tinf2, Gm49067, Cbln3, Atp12a, Gja3, Cryl1, Xpo4, Fgf9, Rcbtb1, Cab39l, Setdb2, Spata13, Mipep, Mipepos, Ebpl, Kpna3, ENSMUSG00000097997, ENSMUSG00000098626, Rnaseh2b,
Fam124a, Wdfy2, Mir8098, Fdft1, Extl3, Zfp395, Ccdc25, Ptk2b, Trim35, 1700001G11Rik, Ppp2r2a, Chmp7, Tnfrsf10b, Rhobtb2, Egr3, Ccar2, Ppp3cc, Slc39a14, Polr3d, Mir320, Fhip2b, Dmtn, Xpo7, Gfra2, Rb1,
Med4, Sucla2, Esd, Rubcnl, Lrrc63, Lcp1, Cog3, Tpt1, Gm4285, Gtf2f2, Ccdc122, Lacc1, Dgkh, Rgcc, Naa16, Sugt1, Pcdh17, 4930529K09Rik, Bora, Mzt1, Pibf1, Dis3, Klf12, Mycbp2, Rbm26,
Ndfip2, Tgds, Gpr180, Cldn10, Ipo5, Farp1, Stk24, Ubac2, ENSMUSG00000102112, ENSMUSG00000085615, Clybl, Pcca, Ggact, 4930594M22Rik, Rpl37, Wdr70, Dnajc21, Sub1, Mtmr12, Golph3, 1810049J17Rik, Basp1, Gm5468, Myo10, Otulin,
Trio, Marchf6, Stk3, Fbxo43, Spag1, Ankrd46, Zfp706, Gm26766, Azin1, Gm49077, Oxr1, ENSMUSG00000097232, Eif3e, Emc2, Gm10373, Ebag9, Trps1, Mir1907, Eif3h, Utp23, Med30, Deptor, Tbc1d31, Zhx1, Gm29394,
Atad2, Fbxo32, Fam91a1, Ndufb9, Tatdn1, Sqle, Gm19510, Gm37947, Pvt1, ENSMUSG00000098998, Asap1, Ccn4, Ndrg1, ENSMUSG00000091412, Peg13, Chrac1, Ago2, 4933427E11Rik, Jrk, Lynx1, Zfp41, Pycr3, Gfus, Zfp623, Zfp707,
ENSMUSG00000116120, Scrib, Puf60, Grina, Mir6953, Smpd5, Gpaa1, Hgh1, Cpsf1, Slc39a4, Tonsl, Zftraf1, Kifc2, Lrrc14, Recql4, C030006K11Rik, Zfp251, Txn2, Foxred2, Eif3d, Ift27, Gm49694, Kctd17, Sstr3, Mfng,
Card10, Cdc42ep1, Gga1, Sh3bp1, Gm49510, Triobp, Ankrd54, Pla2g6, Tmem184b, Ddx17, Tomm22, Gtpbp1, Cbx6, Npcd, Cbx7, Pdgfb, Rpl3, ENSMUSG00000105167, Syngr1, Tnrc6b, Adsl, Sgsm3, Mchr1, Slc25a17, L3mbtl2,
Zc3h7b, Tef, Tob2, Gm49476, Polr3h, Pmm1, Serhl, Rrp7a, Poldip3, Rnu12, Arfgap3, Pacsin2, Ttll1, Tspo, Ttll12, Pnpla3, Mir6392, Samm50, Prr5, Phf21b, Nup50, Siral2, Lncppara, Ppara, Brd1,
ENSMUSG00000093394, Trabd, 1810021B22Rik, Tubgcp6, Mapk12, Sbf1, Ncaph2, Lmf2, Sco2, C230037L18Rik, Alg10, Mir7648, Gxylt1, Zcrb1, Pphln1, Pus7l, Irak4, Twf1, Ano6, ENSMUSG00000097643, Slc38a2, Gm38144, Pced1b, Rpap3, Slc48a1,
Vdr, Kansl2, Ccnt1, ENSMUSG00000091050, Cacnb3, Ddx23, Wnt10b, Ddn, Prkag1, Gm49442, Troap, Gm34284, C1ql4, Mcrs1, 1700120C14Rik, Prpf40b, Tmbim6, Racgap1, Gpd1, Gm16537, Larp4, ENSMUSG00000100084, Dip2b, Atf1, ENSMUSG00000116182,
Csrnp2, Pou6f1, Gm49492, Dazap2, ENSMUSG00000097093, Smagp, Cela1, Tamalin, A330009N23Rik, Nr4a1, Igfbp6, Zfp740, Slc61a1, Aaas, Gm36246, Hoxc9, Hoxc8, D930007P13Rik, Cbx5, Hnrnpa1, Nfe2, Nckap1l, Zfp174, Crebbp, Adcy9,
Pam16, Coro7, Hmox2, Glyr1, Ubn1, Eef2kmt, Mettl22, Nubp1, Clec16a, Tnp2, Rmi2, Txndc11, ENSMUSG00000076258, Rrn3, Ntan1, ENSMUSG00000099314, Mpv17l, Pdxdc1, Mir484, Abcc1, Ube2v2, Cebpd, Yars2, Top3b, Ppm1f,
Ypel1, Ppil2, 2610318N02Rik, Mir301b, Sdf2l1, Ccdc116, Ydjc, Lztr1, Ccdc74a, Med15, Yeats2, Parl, Abcc5, Eif2b5, Dvl3, Gm16618, Abcf3, Gm15760, Camk2n2, Vps8, Tmem41a, Senp2, Tra2b, A230028O05Rik, Opa1,
Atp13a3, Tmem44, Fam43a, Xxylt1, Bdh1, Gm15743, Dlg1, Pigz, Gm49731, Ncbp2, Ncbp2as2, Pak2, Wdr53, Fbxo45, Ubxn7, Tm4sf19, Tnk2, Lrch3, Lmln, Osbpl11, Heg1, Ccdc14, Hacd2, ENSMUSG00000116840, Hspbap1,
Parp14, Parp9, Dtx3l, Kpna1, Fam162a, Mix23, Iqcb1, Eaf2, Rabl3, Gtf2e1, Ndufb4, Timmdc1, B4galt4, 4932412D23Rik, Zdhhc23, Naa50, Atp6v1a, Usf3, Spice1, Boc, Mir3081, Rmp64, Gtpbp8, Atg3, Slc35a5,
Abhd10, Phldb2, Bbx, Zbtb11, ENSMUSG00000102101, Tomm70a, Tbc1d23, Cmss1, Crybg3, Arl13b, Pros1, Zfp654, Cggbp1, Gbe1, Hspa13, Usp25, Btg3, Mir155hg, Mrpl39, Hemk2, Ltn1, Cct8, B130034C11Rik, Bach1, Sod1,
Scaf4, Gm49708, Gm49709, Ifnar2, Dnajc28, Donson, Gm10785, Atp5po, Cbr3, Chaf1b, Bace2, C2cd2, ENSMUSG00000023795, ENSMUSG00000116838, Tiam2, Tfb1m, 1700102H20Rik, 3300005D01Rik, Snx9, Serac1, Gtf2h5, Rnaset2b, Gm49721, Rsph3a, Gm1604a,
Mpc1, Prkn, Pacrg, Mrpl18, Tcp1, Wtap, Sod2, Wdr27, 1600012H06Rik, Fam120b, Psmb1, Pdcd2, Riok2, Gm53028, Ppp2r1a, Gm49761, Zfp51, Gm49691, Gm50433, Zfp946, 6330415G19Rik, Zfp213, Bicdl2, Gm53023, Pkmyt1,
9530082P21Rik, Kremen2, Flywch1, Gm16275, Mir5125, Elob, ENSMUSG00000117488, Pdpk1, Amdhd2, Tedc2, Eci1, Caskin1, Rab26, ENSMUSG00000117423, Pkd1, Tsc2, Nthl1, Noxo1, Gfer, Ndufb10, Nme3, Uqcc4, Unkl, Ube2i, Cacna1h,
Sox8, Cerox1, Chtf18, Rpusd1, Metrn, Stub1, Wdr90, Mcrip2, Gm16278, Capn15, 1700022N22Rik, Rab11fip3, Decr2, Pgap6, Axin1, Fam234a, Neurl1b, Dusp1, Ergic1, Nkx2-5, Kifc5b, Phf1, Cuta, Syngap1, Zbtb9,
Gm50253, Ggnbp1, Lemd2, ENSMUSG00000066170, ENSMUSG00000097714, ENSMUSG00000117050, Mtch1, Gm36199, Gm26885, Tbc1d22b, Tmem217, Tmem217b, Gm28052, Rnf8, ENSMUSG00000098374, ENSMUSG00000117376, Ccdc167, ENSMUSG00000117434, Btbd9, Gm50240, Abcg1, Wdr4, Gm50103, Pknox1, ENSMUSG00000093323,
Gm50455, U2af1, Sik1, Pdxk-ps, Brd4, Gm26549, Akap8, Akap8l, Cyp4f16, Zfp871, ENSMUSG00000091968, Cyp4f13, Cyp4f41-ps, Zfp472, Zfp81, Zfp101, Adamts10, Zfp414, Vars2, Gnl1, Prr3, H2-T23, H2-T5, Gm20478, ENSMUSG00000106106
